Relations of Homo sapiens TSPYL2 in MSigDB transcription factor motif sets, through Pathway Commons

TSPYL2 has its expression controlled by AHR; AR; ATF2; CDX2; CEBPA; FOXC1; FOXJ1; FOXJ2; FOXL1; FOXO1; FOXQ1; MAZ; PAX2; POU2F1; POU3F2; PTF1A; SP1; YY1.